Organism: Homo sapiens
Source: Harmonizome dataset HMDB Metabolites of Enzymes
Set type: metabolite
Association: protein-metabolite associations by manual literature curation
Measurement: association by literature curation

Genes (34):
APOA1, APOA4, APOA5, APOB, APOC3, APOE, CD36, CEL, CES1, CETP, CPT1A, CPT1B, CPT2, DGAT1, DGAT2, LIPA, LIPC, LIPE, LIPF, LIPG, LPL, MGLL, MOGAT1, MOGAT2, MOGAT3,
MTTP, P4HB, PLB1, PNLIP, PNLIPRP1, PNLIPRP2, PNPLA3, PNPLA4, SLC27A1

Gene set: TG(18:3(6Z,9Z,12Z)/20:2n6/20:4(5Z,8Z,11Z,14Z))
Link: http://www.hmdb.ca/metabolites/HMDB53086
